Organism: Homo sapiens
Source: Comparative Toxicogenomics Database

Marker or mechanism genes (77):
- SLC30A7 (solute carrier family 30 member 7): PMID 17068819
- MET (MET proto-oncogene, receptor tyrosine kinase): PMID 22042947
- XRCC3 (X-ray repair cross complementing 3): PMID 21347786
- KDR (kinase insert domain receptor): PMID 21472143, 35917945
- ACTB (actin beta): PMID 15986332
- CCNH (cyclin H): PMID 30705370
- CCND1 (cyclin D1): PMID 12235107
- CRYAB (crystallin alpha B): PMID 15986332
- GNG7 (G protein subunit gamma 7): PMID 18219292
- GRIK2 (glutamate ionotropic receptor kainate type subunit 2): PMID 30705370
- EGFR (epidermal growth factor receptor): PMID 21298351, 21468131, 22042947
- BCL2 (BCL2 apoptosis regulator): PMID 21472143
- WWOX (WW domain containing oxidoreductase): OMIM 133239
- SFN (stratifin): PMID 15986332
- CYP26A1 (cytochrome P450 family 26 subfamily A member 1): PMID 18059332
- MAP3K3 (mitogen-activated protein kinase kinase kinase 3): PMID 17068819
- SOD2 (superoxide dismutase 2): PMID 11053990, 15986332
- ABL1 (ABL proto-oncogene 1, non-receptor tyrosine kinase): PMID 21472143
- ALDH2 (aldehyde dehydrogenase 2 family member): PMID 8850269
- TPM4 (tropomyosin 4): PMID 15986332
- DCC (DCC netrin 1 receptor): OMIM 133239
- MIR21 (microRNA 21): PMID 21248297
- GHRL (ghrelin and obestatin prepropeptide): PMID 21472143
- LGALS3 (galectin 3): PMID 17634542
- NOS3 (nitric oxide synthase 3): PMID 21472143
- RNF6 (ring finger protein 6): OMIM 133239
- MMP14 (matrix metallopeptidase 14): PMID 21472143
- MIR200C (microRNA 200c): PMID 21248297
- CYP19A1 (cytochrome P450 family 19 subfamily A member 1): PMID 21472143
- ADH7 (alcohol dehydrogenase 7 (class IV), mu or sigma polypeptide): PMID 18500343
- SMYD2 (SET and MYND domain containing 2): PMID 25825497
- NR1I2 (nuclear receptor subfamily 1 group I member 2): PMID 21977915
- NOS2 (nitric oxide synthase 2): PMID 15264214
- MT1G (metallothionein 1G): PMID 17068819
- PTGS1 (prostaglandin-endoperoxide synthase 1): PMID 12189197
- MLH3 (mutL homolog 3): PMID 16981255
- XIAP (X-linked inhibitor of apoptosis): PMID 17611394
- CASP8 (caspase 8): PMID 17450141, 21472143
- SERPINB3 (serpin family B member 3): PMID 15986332
- ZNF667-AS1 (ZNF667 antisense RNA 1): PMID 29707199
- AKAP13 (A-kinase anchoring protein 13): PMID 17068819
- ADH1B (alcohol dehydrogenase 1B (class I), beta polypeptide): PMID 18500343
- ENO1 (enolase 1): PMID 15986332
- CDH13 (cadherin 13): PMID 18729198
- RUNX3 (RUNX family transcription factor 3): PMID 18058463
- TP53 (tumor protein p53): PMID 12706858
- CDKN2A (cyclin dependent kinase inhibitor 2A): PMID 18410530
- BSG (basigin (Ok blood group)): PMID 36574092
- MACIR (macrophage immunometabolism regulator): PMID 30705370
- MARCHF8 (membrane associated ring-CH-type finger 8): PMID 17068819
- CXCL2 (C-X-C motif chemokine ligand 2): PMID 21509778
- RPRM (reprimo, TP53 dependent G2 arrest mediator homolog): PMID 17121882
- PRDX1 (peroxiredoxin 1): PMID 15986332
- SNAI2 (snail family transcriptional repressor 2): PMID 17068819
- SST (somatostatin): PMID 17999418
- ALOX15 (arachidonate 15-lipoxygenase): PMID 11406566
- UCHL1 (ubiquitin C-terminal hydrolase L1): PMID 15930319
- TGM2 (transglutaminase 2): PMID 17068819
- TNFRSF10A (TNF receptor superfamily member 10a): PMID 21472143
- TRMT11 (tRNA methyltransferase 11): PMID 30705370
- PTGS2 (prostaglandin-endoperoxide synthase 2): PMID 11059772, 16322294, 17707579
- TUFM (Tu translation elongation factor, mitochondrial): PMID 15986332
- GAPDH (glyceraldehyde-3-phosphate dehydrogenase): PMID 15986332
- PHB1 (prohibitin 1): PMID 15986332
- ABCB1 (ATP binding cassette subfamily B member 1): PMID 21332314
- BAX (BCL2 associated X, apoptosis regulator): PMID 17634542
- ERBB2 (erb-b2 receptor tyrosine kinase 2): PMID 22042947
- MIR145 (microRNA 145): PMID 21248297
- FGFR2 (fibroblast growth factor receptor 2): PMID 39919334
- TGFBR2 (transforming growth factor beta receptor 2): PMID 10789724
- AQP3 (aquaporin 3 (Gill blood group)): PMID 21401805
- WIF1 (Wnt inhibitory factor 1): PMID 17384664
- BCL2A1 (BCL2 related protein A1): PMID 17634542
- MIR98 (microRNA 98): PMID 27270317
- TPM1 (tropomyosin 1): PMID 15986332
- LZTS1 (leucine zipper tumor suppressor 1): OMIM 133239
- PRDX2 (peroxiredoxin 2): PMID 15986332

Therapeutic target genes (2):
- CSF3 (colony stimulating factor 3): PMID 7692001
- BBC3 (BCL2 binding component 3): PMID 16481741

Disease: Esophageal Neoplasms
Identifier: MESH:D004938
